Set: DG(18:1n7/0:0/20:3n9)
Species: Homo sapiens
Database: Harmonizome dataset HMDB Metabolites of Enzymes
Link: http://www.hmdb.ca/metabolites/HMDB56180
Set type: metabolite
Association: protein-metabolite associations by manual literature curation
Measurement: association by literature curation

Genes (108):
ROCK1, PRKD3, CDS1, ARAF, ARHGEF28, CDC42BPA, SGMS1, DGKA, PLCB1, PLPP3, LIPC, AGK, PNPLA2, PLCD1, PLCB2, TRPC7, RASSF1, UNC13A, DGAT2, RAPGEF2, DGKE, PRKCI, PLCH2, PNLIPRP2, DAGLA,
AWAT1, PRKD2, PLCB4, PNPLA4, PITPNM1, LIPG, SGMS2, PRKCD, PLCD4, GAL3ST1, DGKG, RAF1, PLCD3, CHPT1, AWAT2, PRKCQ, VAV3, LIPF, STAC3, LPL, PLCE1, PNLIPRP3, TRPC3, SLC27A1, DGKD,
PLPP1, ROCK2, PRKCA, DGKQ, DEF8, PLCB3, DGAT2L6, ARHGEF2, DGAT1, DGKK, MOGAT3, PLEKHM3, KSR2, GMIP, PGS1, PLCG2, CDIPT, CDC42BPB, LIPE, DGKH, DGKB, UNC13C, PNLIPRP1, ARHGAP29, MOGAT1,
PLCZ1, PLEKHM1, PLPP2, TRPC6, RASGRP4, PRKCH, PRKCG, TNS2, PLCG1, CIT, RASGRP1, ARHGAP45, MOGAT2, PRKCE, DGKI, MYO9B, PRKD1, PCYT1A, DAGLB, CDS2, PNPLA3, PLCH1, CEL, PRKCB, BRAF,
PNLIP, UNC13B, CDC42BPG, VAV2, KSR1, PRKCZ, RASGRP2, AKAP13
